Gene set: calmodulin-dependent protein kinase activity (GO:0004683)
Species: Caenorhabditis elegans
Database: WormEnrichr library GO Molecular Function AutoRIF
Set type: genes linked to the term through PubMed papers that mention both

Genes (46):
cav-1 cav-2 ckk-1 cmk-1 crh-1 daf-2 dgk-1 drp-1 eat-16 eat-4 egl-10 egl-19 egl-30 egl-8 F46C5.9 fem-1 fem-2 fem-3 gap-1 gar-3 glr-1 goa-1 gpb-2 kqt-3 let-23
let-60 lin-3 lit-1 mec-4 mom-4 mpk-1 ocr-2 odr-3 olrn-1 osm-9 pbo-4 sax-1 sem-5 sos-1 tax-4 tph-1 unc-103 unc-2 unc-22 unc-43 unc-6
